Romo1 family (ROMO1)
Drosophila melanogaster, FlyBase gene groups

Identifier: FBgg0001918
Parent terms: subgroup of Tim17-related family (TIM17RF); subgroup of Non-selective cation channel subunits (NSCC)

Members (1):
- CG6878 (uncharacterized protein)
